# GO0043535 regulation of blood vessel endothelial cell migration

Organism: Homo sapiens
Source: miEAA, miRWalk GO mature

microRNAs (13):
- hsa-miR-193b-3p
- hsa-miR-26b-5p
- hsa-miR-335-5p
- hsa-miR-34a-5p
- hsa-miR-10b-5p
- hsa-let-7e-5p
- hsa-miR-218-5p
- hsa-miR-124-3p
- hsa-miR-370-3p
- hsa-miR-940
- hsa-miR-9-5p
- hsa-miR-20a-3p
- hsa-miR-16-5p
